Phenotype: decreased 1,3-beta-D-glucan synthase activity during sporulation
Species: Schizosaccharomyces pombe
Database: PomBase single-locus phenotype annotations
Description: A molecular function phenotype in which the observed rate of 1,3-beta-D-glucan synthase activity is decreased during sporulation.
Identifier: FYPO:0004894
Synonyms: reduced 1,3-beta-D-glucan synthase activity during sporulation
Parent terms: is a decreased 1,3-beta-D-glucan synthase activity

Genes whose perturbation gives this phenotype (2):
- eng2 (endo-1,3(4)-beta-glucanase): eng2delta (deletion, Enzyme assay data) PMID:19542306
- bgs2 (spore wall 1,3-beta-glucan synthase catalytic subunit Bgs2): bgs2::his3 (disruption, Null, Enzyme assay data) PMID:11069657
